Gene set: Adult T Acute Lymphoblastic Leukemia
Species: Homo sapiens
Database: Enrichr library DisGeNET
Set type: genes associated with a disease
Resource: https://www.disgenet.org

Genes (25):
RUNX1, MIR223, IDH2, IL2, HT, KAT5, ABL1, CNTN2, SOAT1, NUP214, DNMT3A, TLX3, TXN, NOTCH1, PLK1, IL7R, FLT3, PTEN, EZH2, SET, TLX1, ATF7IP, KIT, FBXW7, THBS1
